Organism: Mus musculus
Source: Enrichr library WikiPathways 2016
Set type: genes taking part in a curated pathway
Resource: http://www.wikipathways.org/index.php/Download_Pathways

Genes (30):
Ahcy, Ahcyl2, Amt, Anpep, Bhmt, Chdh, Cth, Dnmt1, Dnmt3a, Dnmt3b, G6pdx, Gclc, Gclm, Ggt5, Gpx1, Gpx2, Gpx3, Gpx4, Gss, Gsr, Idh1, Mat1a, Mat2b, Mthfr, Mtr,
Mtrr, Oplah, Ggt1, Shmt1, Shmt2

Gene set: Glutathione and one carbon metabolism Mus musculus WP730
